Organism: Schizosaccharomyces pombe
Source: PomBase single-locus phenotype annotations

Genes whose perturbation gives this phenotype (1):
- swi1 (replication fork protection complex subunit Swi1): swi1delta (deletion, Chromatin immunoprecipitation experiment) PMID:20661445

Phenotype: increased histone H2A phosphorylation at rDNA during mitotic S phase
A cellular process phenotype observed in the vegetative growth phase of the life cycle in which histone H2A phosphorylation occurs to a greater extent than normal at ribosomal DNA during S phase of the mitotic cell cycle. All histone H2A phosphorylation may be affected, or phosphorylation of specific sites on histone H2A may be increased.
Identifier: FYPO:0002606
Synonyms: increased histone H2A phosphorylation at rDNA during mitotic S phase during vegetative growth; increased histone H2A phosphorylation at ribosomal DNA during mitotic S phase
Parent terms: is a increased histone H2A phosphorylation at rDNA during vegetative growth; is a increased protein phosphorylation during mitotic S phase
